non-syndromic X-linked intellectual disability 104
Xenopus tropicalis, Alliance of Genome Resources disease annotations

A non-syndromic X-linked intellectual disability characterized by global developmental delay, mild to severe intellectual disability with variable seizures, poor or absent speech, and behavioral problems in males that has material basis in hemizygous mutation in the FRMPD4 gene on chromosome Xp22.2.

Identifier: DOID:0112018
Synonyms: INTELLECTUAL DISABILITY, X-LINKED 104; MRX104; XLID104; X-linked intellectual developmental disorder 104; X-linked mental retardation 104
Parent terms: is a non-syndromic X-linked intellectual disability; is a X-linked recessive disease
Evidence codes: IEA electronic annotation

Associated genes (1):
- frmpd4 (FERM and PDZ domain containing 4): implicated via orthology, IEA based on FRMPD4 (Hsa)
